ziprasidone
Rattus norvegicus, DrugCentral

Targets (7):
- Adra1a (adrenoceptor alpha 1A): pKi 9.3; gpcr
- Adra1b (adrenoceptor alpha 1B): pKi 7.96; gpcr
- Adra1d (adrenoceptor alpha 1D): pKi 7.96; gpcr
- Drd2 (dopamine receptor D2): pKi 8.32; gpcr
- Hrh1 (histamine receptor H 1): pIC50 6.82; gpcr
- Htr2a (5-hydroxytryptamine receptor 2A): pKi 9.38; gpcr
- Slc6a2 (solute carrier family 6 member 2): pKi 7.32; transporter
